PMC6109778 F3
Homo sapiens, Enrichr library PFOCR Pathways 2023

Study: PMC6109778
Set type: genes read from a pathway figure of a published paper
Resource: https://pfocr.wikipathways.org/

Genes (9):
- ACADS (acyl-CoA dehydrogenase short chain)
- ACAT1 (acetyl-CoA acetyltransferase 1)
- ACSF2 (acyl-CoA synthetase family member 2)
- ACSS1 (acyl-CoA synthetase short chain family member 1)
- BDH1 (3-hydroxybutyrate dehydrogenase 1)
- ECHS1 (enoyl-CoA hydratase, short chain 1)
- HADH (hydroxyacyl-CoA dehydrogenase)
- HMGCL (3-hydroxy-3-methylglutaryl-CoA lyase)
- HMGCS2 (3-hydroxy-3-methylglutaryl-CoA synthase 2)
